# TG(14:1(9Z)/24:1(15Z)/24:1(15Z))

Organism: Homo sapiens
Source: Harmonizome dataset HMDB Metabolites of Enzymes
Set type: metabolite
Association: protein-metabolite associations by manual literature curation
Measurement: association by literature curation

Genes (34):
PNLIPRP1, PNPLA4, SLC27A1, LIPF, APOA5, CPT1A, CPT1B, LIPA, CPT2, APOA4, LIPC, CES1, LIPG, PNLIPRP2, CETP, P4HB, APOA1, MTTP, PNPLA3, MOGAT1, LPL, MOGAT3, DGAT1, DGAT2, CEL,
APOB, MGLL, MOGAT2, APOC3, CD36, PLB1, APOE, LIPE, PNLIP

Link: http://www.hmdb.ca/metabolites/HMDB48053
